Organism: Rattus norvegicus
Source: Alliance of Genome Resources disease annotations
Evidence codes: IEA electronic annotation

Associated genes (1):
- Cyp1b1 (cytochrome P450, family 1, subfamily b, polypeptide 1): implicated via orthology, IEA based on CYP1B1 (Hsa)

Disease: anterior segment dysgenesis 6
An anterior segment dysgenesis that has material basis in compound heterozygous mutation in the CYP1B1 gene on chromosome 2p22.
Identifier: DOID:0080611
Synonyms: anterior segment dysgenesis 6, multiple subtypes; ASGD6
Parent terms: is a anterior segment dysgenesis
